Polysyndactyly type 4
Homo sapiens, Enrichr library Rare Diseases AutoRIF ARCHS4 Predictions

Set type: genes associated with a disease
Resource: https://amp.pharm.mssm.edu/geneshot/

Genes (200):
ABL1, ACSS3, ADAMTS7, ADCY6, ADGRA2, ADGRA3, ADGRL2, AFDN, AFF4, AGT, AJUBA, AMOTL1, ANO6, APP, ARHGAP21, ARHGAP35, ARHGEF12, ARHGEF17, ARHGEF25, ARHGEF40, ASAP3, ATN1, ATP2B4, ATRN, BCAR1,
BMPR2, BOK, C1orf198, CALD1, CDC42BPB, CDC42EP1, CDH11, CEP170B, CHPF, CHST3, CIC, CKAP4, CNOT12, COL16A1, COL18A1, COL27A1, COL4A5, COL5A1, COL5A2, CSNK1E, CTIF, CTNNA1, CTNND1, DAB2IP, DAG1,
DCHS1, DDR2, DENND2B, DLG5, DOCK1, DSP, DST, DVL3, DYNC1H1, EHBP1, EP400, EPAS1, EPB41L2, EPHB4, ERF, EVC, EXOC6B, EXT1, FAM168A, FAM168B, FERMT2, FKBP10, FKBP9, FMNL2, FRAS1,
FSTL1, FZD1, GAS1, GPC1, GPR107, HDLBP, HEG1, HR, HS6ST1, HTRA1, IGSF3, IRS1, ITGB5, JCAD, KANK2, KIF13A, KIRREL1, LAMA5, LAMB1, LAMB2, LAMC1, LRP1, LRP5, LTBP1, MAP4,
MAP4K4, MEGF8, MINK1, MPDZ, MPRIP, MRC2, MTCL2, MTSS2, MXRA5, MXRA7, MXRA8, MYO1B, NAV2, NCKAP1, NDST1, NECTIN1, NEO1, NFATC4, NFE2L1, NID1, NLGN2, NOMO1, NOTCH2, NOTCH3, NYNRIN,
OBSL1, PALLD, PARVA, PDGFRB, PERP, PHLDB1, PLCG1, PLEKHG5, PLOD1, PLXNA1, PLXNB1, PLXNB2, PRRC2B, PRRX1, PTGFRN, PTK7, PTPN13, PTPN14, PTPN21, PTPRK, PTPRM, PTPRS, PXDN, RAB11FIP5, RAB5B,
RABGAP1, RHOB, RRBP1, RTKN, SASH1, SELENON, SEMA4G, SEPTIN10, SERPINA5, SERPINF1, SERPINH1, SH3BP4, SH3D19, SH3PXD2A, SH3PXD2B, SIN3B, SKI, SLC12A4, SLC38A2, SLC39A14, SLIT3, SMO, SNX33, SORBS3, SPARC,
SPTAN1, SPTBN1, TANC1, TAOK2, TEAD1, TEAD2, TEAD3, TIMP2, TJP1, TLN2, TMEM184B, TMEM63B, TNRC18, TRIO, TSPAN9, TTYH3, UBFD1, WDFY3, WWC2, YAP1, ZC3H7B, ZCCHC14, ZCCHC24, ZFYVE9, ZHX3
